Organism: Homo sapiens
Source: MSigDB 2026.2.Hs, GO biological process

Members (114):
PLIN1 IL1B MIR548P UGT1A6 ABCA2 CYP7A1 PDGFA ERLIN1 UGT1A7 APOD MIR30C1 MIR192 LPIN1 NR0B1 ORMDL2 ASXL3 SNAI1 ORMDL3 GPER1 MIR206 PDGFB CEACAM1 ORMDL1 APOA2 ADRA2A
SLC22A13 APOE KLHL25 APOC3 REST SCAP ERLIN2 HCAR2 CIDEA HCAR3 CH25H FGF19 PDE3B MIR9-1 SIRT4 FANCD2OS APOC2 ACADL CHLSN CCDC3 ACACB MIR132 BMP2 INS DKK3
BSCL2 CIDEC MFSD2A ALK FBXW7 SPHK1 PROX1 PLIN5 MARCHF6 GFI1 DKKL1 PAK4 HCAR1 APPL2 MIR27B SIRT1 WDTC1 AKT1 SIK1 MIR33A ENDOU MIR27A MIR204 UGT1A9 AKR1C3
ACADVL UGT1A1 SNAI2 UGT1A4 GGCX GPLD1 NCOR1 NFKB1 MIR185 DGAT2 KIF12 INSIG1 BMP5 MIR766 PRMT3 MIR342 WNT4 UGT1A10 UBR4 MIR98 PIBF1 BRCA1 SORL1 ETFBKMT UGT1A3
ANGPTL4 SREBF1 TNF PRKAA1 TMX1 DCAF5 COP1 ADORA1 UGT1A8 MIR1-1 SOX9 C1QTNF5 TRIB3 APOC1

Set: GOBP_NEGATIVE_REGULATION_OF_LIPID_METABOLIC_PROCESS
negative regulation of lipid metabolic process
Exact source: GO:0045833
